# poly(A)-specific ribonuclease activity

Organism: Caenorhabditis elegans
Source: Gene Ontology annotations
Aspect: molecular function
Evidence codes: IBA biological aspect of ancestor; IEA electronic annotation; NAS non-traceable author statement

Catalysis of the exonucleolytic cleavage of poly(A) to 5'-AMP.

Genes annotated directly (4):
- ccr-4 (poly(A)-specific ribonuclease): enables, IEA; IBA
- ccf-1 (CCR4-NOT transcription complex subunit 7): enables, IEA; IBA
- panl-2 (PolyA-specific ribonuclease subunit panl-2): contributes to, IBA
- pde-12 (Endonuclease/exonuclease/phosphatase domain-containing protein): enables, IBA

Complexes and other annotated entities (2):
- Ccr4-Not complex: enables, NAS PMID:23843623
- PAN2-PAN3 mRNA deadenylation complex: enables, NAS PMID:23843623

Identifier: GO:0004535
Synonyms: poly(A)-specific RNase activity
Parent terms: is a 3'-5'-RNA exonuclease activity
